Compound: bithionol
Species: Homo sapiens
Database: DSigDB
Evidence: ChEMBL activity

Targets (15):
- BAZ2B (bromodomain adjacent to zinc finger domain 2B): Potency 50118.7 nM
- HPGD (15-hydroxyprostaglandin dehydrogenase): Potency 31622.8 nM
- ESR1 (estrogen receptor 1): IC50 3940.88 nM
- RECQL (RecQ like helicase): Potency 25118.9 nM; Potency 39810.7 nM
- HSD17B10 (hydroxysteroid 17-beta dehydrogenase 10): Potency 25118.9 nM; Potency 31622.8 nM
- CYP3A4 (cytochrome P450 family 3 subfamily A member 4): Potency 15848.9 nM
- CASP7 (caspase 7): Potency 31622.8 nM
- ESR2 (estrogen receptor 2): IC50 8147.15 nM
- MCL1 (MCL1 apoptosis regulator, BCL2 family member): IC50 1898.89 nM
- ALDH1A1 (aldehyde dehydrogenase 1 family member A1): Potency 23755.8 nM
- ALOX15 (arachidonate 15-lipoxygenase): Potency 15848.9 nM
- MAPT (microtubule associated protein tau): Potency 14125.4 nM
- ALOX15B (arachidonate 15-lipoxygenase type B): Potency 5011.9 nM
- HTT (huntingtin): Potency 10000.0 nM
- POLB (DNA polymerase beta): Potency 22387.2 nM
